Organism: Xenopus tropicalis
Source: Alliance of Genome Resources disease annotations
Evidence codes: IEA electronic annotation

Associated genes (1):
- slc25a20 (solute carrier family 25 (carnitine/acylcarnitine translocase), member 20): implicated via orthology, IEA based on SLC25A20 (Hsa)

Disease: carnitine-acylcarnitine translocase deficiency
A lipid metabolism disorder characterized by impaired long-chain fatty acid ozidation resulting in fasting-induced hypoketotic hypoglycemia, hyperammonemia, elevated creatine kinase and transaminases, dicarboxylic aciduria, very low free carnitine and abnormal acylcarnitine profile with marked elevation of the long-chain acylcarnitines that has material basis in homozygous or compound heterozygous mutation in the SLC25A20 gene on chromosome 3p21.31.
Identifier: DOID:0111585
Synonyms: CACTD; CACT Deficiency; Carnitine-Acylcarnitine Carrier Deficiency; SLC25A20-RELATED CONDITION
Parent terms: is a autosomal recessive disease; is a lipid metabolism disorder
